Gene set: Failure to gain weight
Species: Homo sapiens
Database: Enrichr library DisGeNET
Set type: genes associated with a disease
Resource: https://www.disgenet.org

Genes (538):
SMOC1, FLCN, PSMB8, DOLK, UBA5, ARCN1, NDUFB11, BSND, TIMMDC1, GJA1, PHOX2B, PEX1, HBA1, IGF1, SOX9, BMPR1A, SDHA, MBTPS2, MPI, AMACR, GPIHBP1, MTRFR, SETBP1, AHCY, CTNS,
SKIC3, NDUFAF3, PYCR1, CYP2R1, NDUFA1, GLYCTK, GPT2, NSD2, CYP7B1, KIF7, COX20, PRDM16, TFAM, LCK, MTR, NIPAL4, MCTP2, ALPL, KCNJ10, ACOX1, ERCC3, AGXT, KLHL7, YARS2, NDUFS1,
ACO2, SUCLG1, FASTKD2, SGO1, AK2, NFIX, UBE3B, CPLX1, ATP7B, ASL, PEX2, SC5D, OCLN, ASXL1, SAR1B, EVC2, DHCR7, KCNJ1, IL7R, RBM10, LMNA, AUH, SFTPC, RRM2B, PREPL,
PMPCA, ACSF3, LAMA3, RIT1, BAAT, ERCC5, ACTA1, ARHGAP31, BTK, DLL4, TWIST2, NDUFB9, COG6, ABCA3, KANSL1, ABL1, COA8, OTULIN, LIG4, PEX16, VPS33B, ZAP70, GATM, DYNC2LI1, RPS19,
TMEM216, COX15, TBR1, IGLL1, NDUFAF4, GABRD, GALT, DPM1, PEX6, MC2R, CPLANE1, LRBA, MCCC2, SLC5A1, MEGF10, PRSS1, XPA, SERAC1, LEMD3, MRPL3, EPG5, MIPEP, SLC25A13, ERCC6, FGD1,
SLC39A4, AHDC1, ASAH1, LAMB3, ARMC5, DDB2, KDM6A, EP300, PIEZO2, TMEM165, ANTXR2, AGPS, LHX4, DHCR24, HSD11B2, ATPAF2, FUCA1, SKI, HNRNPH2, CARS2, TGM1, ASS1, EOGT, CLCNKB, HMGA2,
DDOST, GCK, NNT, DSP, NIPBL, KAT6B, LAMC2, STAMBP, PCCA, FAH, CD79A, IGHM, RMRP, NDUFA11, AARS2, XPC, CREBBP, RAP1B, PTDSS1, TMEM70, TACO1, CASR, SNX10, NR0B1, DNMT3B,
SCNN1A, HYMAI, FOXRED1, MMAB, PYCR2, IL2RG, RPL5, TCTN3, ALG9, PCCB, PNPO, VIPAS39, EARS2, STAT3, INS, RAD21, CYP11B2, ERMARD, B4GALT7, ORC6, MECP2, SCO1, POLG, FTO, NDUFS3,
MOGS, ATP6V1A, PEX26, LMBRD1, COA7, RET, DNAJC21, KCNJ11, SLC39A13, ATP6V1E1, ST3GAL5, NDUFS7, JAK3, EFL1, NDUFA12, SURF1, ASCL1, SLC3A1, ATP6V0A2, DNM1L, ALDOB, SON, ORC4, SARS2, PNPLA1,
ABCA12, NUP62, CIITA, RFXANK, MAP2K1, NDUFAF2, TCN2, ALAD, NDUFAF6, DPYD, ITGB4, HADHA, LRRC8A, TMPRSS15, IARS1, MFN2, CYP11A1, MMUT, USP8, TPM2, NR3C2, VDR, PET100, ALDH18A1, NDUFA2,
FBXL4, CERS3, COL6A1, PEX11B, IKBKB, MAP3K7, RFXAP, G6PC3, GALC, PNP, EXOSC8, GNPTAB, CA12, HPD, SLC25A24, CD3D, PEX12, AMER1, PEX10, HRAS, NDUFV1, TERT, SLC34A3, IGHMBP2, NLRC4,
MPV17, PTPN11, PEX19, CDON, STT3A, ABCC8, LPIN2, TRAC, SMC1A, KCNJ6, ZIC3, ASNS, PDX1, UBR1, RAG1, KMT2D, GBA1, GLI1, CYP27B1, NR1H4, MCCC1, SNAP29, NDUFS6, LIPA, COX14,
PARN, ACAD9, CLCNKA, MTRR, SUCLA2, EPCAM, IL21R, SLC10A2, LARS1, MGAT2, NME1, HBA2, DYNC2I1, AIMP1, CAMKMT, ALOX12B, PIK3CA, NACC1, SIL1, MMAA, ZMPSTE24, DIAPH1, GPR161, KCNAB2, SLC22A5,
MPDU1, RAP1A, SSR4, PMM2, NDUFV2, CDC6, ISCA2, CDC45, FGFR1, TCIRG1, OTC, ACD, ACTB, TRMT5, PTF1A, SRP54, ARID1B, MTO1, ABCB11, GBE1, ALG3, CA2, NEUROG3, NDUFB3, DOCK6,
NUS1, NFU1, ACTG1, VPS45, SLC25A3, NOTCH2, LYRM4, HOXD13, TJP2, SPINK5, LRPPRC, GCDH, TAFAZZIN, MMADHC, SCNN1B, TINF2, SCNN1G, NDUFS4, SMARCA2, ATP6V0A4, BANF1, CD96, PPM1B, GRIN2D, DCLRE1C,
COX4I2, ATP8B1, NEXMIF, TGDS, RAB3GAP1, TCF4, SLC25A15, COL6A3, NSMCE3, EXT2, KMT2A, HSD17B4, CYP24A1, CHD7, OCRL, OTUD6B, FGFRL1, PLP1, DKC1, EPB41L4A, SLC46A1, ELAC2, COL6A2, CDH23, MSMO1,
ROBO1, CTBP1, COX6B1, SLC6A8, NDUFA9, CLMP, COL7A1, DHX30, BRAF, MYH3, SUGCT, CAVIN1, GNPAT, AQP2, RAI1, TRMT10C, BLNK, MMACHC, IRF8, PROKR2, HDAC8, ZFP57, CFTR, IL21, PUS1,
PIK3R1, PEX5, SMAD4, NELFA, GNB1, GMNN, CPS1, NADK2, SLC4A1, SBDS, SETD5, EPHX1, COX10, LYRM7, RYR1, TCF3, CD79B, MDH2, GNAS, RBCK1, RERE, JAG1, MT-TS1, AARS1, ALOXE3,
ADK, HSD3B7, AVPR2, CIT, GALE, LETM1, RFX5, TPM3, STT3B, NDUFAF5, SMPD1, SKIC2, NAGS, TMEM126B, NDUFS2, HADHB, MARS1, EVC, ADA, COA5, EBP, MT-TN, MVK, KRAS, NOTCH1,
ATP5F1A, RTEL1, SELENON, NDUFS8, CLDN16, NALCN, SFTPB, NUBPL, STING1, GATA6, ORAI1, PLEC, CASP8, RARS2, ETHE1, WDR11, PPP1CB, SLC2A2, RBPJ, HIKESHI, RAG2, ACADS, FH, ALG12, SLC7A7,
BCAP31, PEX13, DGUOK, HCFC1, AKR1D1, EGFR, SPART, PLAGL1, PEX3, SLC26A3, MYH7, FAM111A, NLRP1, ERCC4, ERCC2, RNU4ATAC, HESX1, CDT1, ORC1, PKP1, PEX14, SLC17A5, TALDO1, FMR1, ADAT3,
MYMK, PTRH2, SLC12A1, FLNA, RFT1, PRF1, MED17, SMC3, MCEE, NDUFAF1, BCS1L, NDUFA10, EXT1
